induced systemic resistance
Mus musculus, Gene Ontology annotations

A response to non-pathogenic bacteria that confers broad spectrum systemic resistance to disease that does not depend upon salicylic acid signaling.

Identifier: GO:0009682
Parent terms: is a defense response to bacterium; is a innate immune response
Aspect: biological process
Evidence codes: IMP mutant phenotype

Genes annotated directly (1):
- Myd88 (myeloid differentiation primary response gene 88): acts upstream of or within, IMP PMID:25084278
